Organism: Homo sapiens
Source: Human Phenotype Ontology gene annotations

Genes with this phenotype in their diseases (1):
- RBM28 (RNA binding motif protein 28): ANE syndrome (OMIM:612079)

Phenotype: Flexural reticulate hyperpigmentation
Hyperpigmented macules with a reticulate (net-like) pattern involving the neck, axillae, groins, and other flexures like the inframammary folds in females. Histopathology shows orthokeratosis or hyperkeratosis, thinning of the suprapapillary epithelium, elongation of the rete ridges, hyperpigmentation of the basal layer, and follicular cysts. A perivascular lymphohistiocytic infiltrate can be observed in the papillary dermis.
Identifier: HP:6000745
Synonyms: Reticular pigmented anomaly of the flexures; Reticulate hyperpigmentation of the flexures
Parent terms: is a Reticulated skin pigmentation
